Structure: garland cell
Species: Drosophila melanogaster
Database: Alliance of Genome Resources curated wild-type expression
Description: Large cell that forms a 'garland' around the anterior end of the proventriculus (cardia) at its junction with the esophagus in both adults and larvae. There are a group of these, with each cell surrounded by a basement membrane, with numerous micro-invaginations (lacunae) extending from the surface into the cytoplasm. At the mouth of each lacuna is a doubled filament forming a specialized filtration system (diaphragm). The filtrate is endocytosed from the lacunae.
Identifier: FBbt:00005059
Synonyms: garland cell nephrocyte; GCN; wreath cell
Parent terms: is a nephrocyte
Child terms with annotated genes: embryonic/larval garland cell (240); adult garland cell (5); embryonic garland cell (5)

Genes expressed here (10):
- RapGAP1 (Rap GTPase activating protein 1): (embryonic stage 14, immunohistochemistry) PMID:9356476; (embryonic stage 16, immunohistochemistry) PMID:9356476; 3 more
- Ras64B (Ras oncogene at 64B): (embryonic stage, RNA in situ) PMID:8404533
- ine (inebriated): (embryonic stage 13, RNA in situ) PMID:8917579; (embryonic stage 14, RNA in situ) PMID:8917579; 3 more
- Hand (hand): (adult stage, in situ reporter) PMID:16455308
- Rop (Ras opposite): (embryonic stage 16, immunohistochemistry) PMID:7917291; (embryonic stage, RNA in situ) PMID:8404533; 3 more
- scf (supercoiling factor): (larval stage, immunohistochemistry) PMID:9774687
- AP-2alpha (Adaptor Protein complex 2, alpha subunit): (embryonic stage 17, western) PMID:9285813; (embryonic stage, RNA in situ) PMID:9118220; 3 more
- pyd (polychaetoid): (larval stage, immunohistochemistry) PMID:24335255
- lap (like-AP180): (embryonic stage, RNA in situ) PMID:9883738
- pros (prospero): (embryonic stage, RNA in situ) PMID:1720353

Further genes annotated to more specific terms (234):
Acat2 Adh Adhr AhcyL2 Aldh-III alpha-Est10 Amnionless AMPdeam Amph AP-2mu AP-2sigma Arf6 Atg3 aux Bacc beta4GalNAcTA BI-1 bin3 Btk CaBP1 CadN CAP car Cat Catsup
cbt Ccm3 ced-6 cer CG10286 CG10338 CG10345 CG10413 CG11714 CG11857 CG13585 CG14253 CG14767 CG15209 CG1637 CG16953 CG17032 CG17110 CG1827 CG2736 CG30344 CG30394 CG31145 CG31741 CG31808
CG32170 CG3328 CG3625 CG3829 CG40006 CG4041 CG4612 CG46280 CG46385 CG5196 CG6607 CG6726 CG7227 CG8066 CG8839 CG9743 CG9953 CG9986 Chc cpo CR43276 crb crq CtsL1 Cubn
Cubn2 Der-1 Dip-B Dip-C DnaJ-H dock dpy dsb E2f1 ebd1 Egm Eip75B Eogt Fer1HCH Fer2LCH Fkbp59 foxo FucTA fwe fz GCS2alpha Gfat2 GlcAT-P Gp93 Grip
Grp170 GstO2 GstS1 Hel89B Herp Hexo2 hid Hmbs hng3 Hr3 Hr51 htl Idgf2 ifc Ilk iPLA2-VIA ITP js kirre Klf15 kmr l(1)G0196 l(2)37Cb l(2)k09913 l(3)05822
lama lncRNA:roX1 LpR1 LpR2 Mad Manf Mcad Meltrin Men-b mew Mgat2 Mlf Mpv17 MTF-1 Nak Nap1 nebu nemy Nhe2 ninaD Nnf1a nrv1 nrv2 obst-H odd
P58IPK P5cr Past1 pes Pgant3 pinta PLCXD Prx4 ps Pxn Rab11 Rab19 Rab5 Rbsn-5 rdog Rgk1 Rho1 RhoGDI Rme-8 rudhira sals santa-maria SCCRO scramb1 scramb2
Sec5 Sec6 sel shep shg shv Sirt1 slbo Snap29 Snmp1 sns Snx1 Snx6 spir Spn55B Spn88Ea spri Src42A Src64B srp Sugb Swim swm Syn1 Syx17
Syx18 Syx1A Tailor Tom7 Traf-like Tsf1 TSG101 Tsp2A Tsp42Ej Tsp42El twr Ufd1 Ugt36A1 Usf ush Uvrag Vav Vha100-1 Vha36-1 Vha44 Vha55 Vha68-2 VhaAC39-1 VhaM9.7-b VhaSFD
Vps29 Vps35 Vps8 vsg Wdfy2 Wdr62 wkd wun yuri
